subopercle
Danio rerio, ZFIN single-gene phenotypes, by affected structure or process

Dermal bone lying below the opercle. The subopercle is a paired bone.

Identifier: ZFA:0000284
Synonyms: subopercles
Parent terms: is a dermal bone; part of opercular flap; part of dermatocranium; part of dorsal hyoid arch
Aspect: zebrafish anatomy

Genes whose perturbation gives this phenotype (1):
- pou3f3b (POU class 3 homeobox 3b): (decreased size) pou3f3b<el502/el502> ZDB-PUB-201002-113
